Organism: Saccharomyces cerevisiae S288C
Source: Gene Ontology annotations
Aspect: biological process
Evidence codes: IBA biological aspect of ancestor

Genes annotated directly (1):
- SGF73 (deubiquitination module subunit SGF73): involved in, IBA

GO term: RITS complex assembly
The aggregation, arrangement and bonding together of a set of components to form a RITS complex.
Identifier: GO:1904802
Synonyms: RITS complex formation
Parent terms: is a protein-RNA complex assembly
